farnesol biosynthetic process
Candida tropicalis MYA-3404, Gene Ontology annotations

The chemical reactions and pathways resulting in the formation of the sesquiterpenoid alcohol farnesol, 3,7,11-trimethyl-2,6,10,dodecatrien-1-ol.

Identifier: GO:0006715
Synonyms: farnesol anabolism; farnesol biosynthesis; farnesol formation; farnesol synthesis
Parent terms: is a polyprenol biosynthetic process; is a sesquiterpenoid biosynthetic process; is a farnesol metabolic process; is a primary alcohol biosynthetic process
Aspect: biological process
Evidence codes: IEA electronic annotation

Genes annotated directly (2):
- CWH8 (Cwh8p): acts upstream of or within, IEA
- DPP3 (bifunctional diacylglycerol diphosphate phosphatase/phosphatidate phosphatase): acts upstream of or within, IEA
